FAM45A
Homo sapiens, miEAA, miRTarBase mature

microRNAs (9):
- hsa-miR-145-5p
- hsa-miR-3148
- hsa-miR-4668-5p
- hsa-miR-548ac
- hsa-miR-548bb-3p
- hsa-miR-548d-3p
- hsa-miR-548h-3p
- hsa-miR-548z
- hsa-miR-552-5p
